# Insulinoma

Organism: Homo sapiens
Source: Enrichr library Rare Diseases GeneRIF Gene Lists
Set type: genes associated with a disease
Resource: https://www.ncbi.nlm.nih.gov/gene/about-generif

Genes (220):
ABCA1, ABCC8, ABCG1, ACE2, ACLY, ACVR1C, AIRE, AKT1, APP, ATP13A2, ATP5F1B, BDNF, BIRC5, BRAF, BRS3, CADM1, CAPN2, CASP1, CASP3, CAV1, CCKBR, CD36, CD38, CD40, CD40LG,
CD99, CDH1, CDK1, CDK4, CDKAL1, CDKN1A, CDKN1B, CDKN2C, CHGA, CLDN14, COL4A6, CPE, CREB1, CRTC1, CSH1, CTLA4, CTNNB1, CUX1, CXCL12, E2F3, EGFR, EGR1, EMC10, EPCAM, FADD,
FFAR1, FGF21, FIS1, FOXA1, FOXA2, G6PC2, GAD1, GAD2, GAST, GCG, GCK, GET3, GLP1R, GLP2R, GLUD1, GM2A, GPR119, GPX1, GSK3B, HAMP, HCAR2, HDAC11, HES3, HES6, HIP1,
HLA-DQA1, HLA-DQB1, HLA-DRB1, HLA-DRB3, HLA-DRB4, HNF1A, HNF4A, HSD11B1, HSD11B2, HSP90AA1, IAPP, ICA1, IGF1, IGF2, IGFBP3, IL17A, INPPL1, INS, INSM1, INSM2, INSR, IRS2, ISL1, JAZF1, JUN,
KCNB1, KCNIP1, KCNJ11, KCNJ15, KRT19, LANCL2, LEP, LGALS3, LHCGR, LHX2, LYVE1, MADD, MAFA, MAP3K1, MAPK14, MAPT, ME1, ME2, MEG3, MEN1, MET, MFN1, MIR195, MIR375, MIR4668,
MLH1, MLXIPL, MME, MNX1, MTNR1B, MYC, MYCN, NCAM1, NEUROD1, NEUROG3, NFE2L2, NGF, NMNAT2, NOS2, NOTCH1, NPHS1, NPR3, NPY, NR4A1, NTSR1, ONECUT1, PC, PDCD4, PDE3B, PDGFB,
PDX1, PDZD2, PIK3CA, PIK3CG, PLA2G6, PLD2, PPARA, PPP1CA, PRKCD, PSME1, PTPN22, PTPRA, PTPRN, PTPRN2, PTPRS, QRFP, RAB2A, RAN, RAP1A, RASA1, REM2, RESP18, RET, RIMS1, ROBO1,
S100A8, SDF2L1, SERPINA1, SIRT1, SLC16A1, SLC2A9, SLC30A8, SLIT2, SNAP25, SNX1, SPHK1, SPINK1, SST, SSTR1, SSTR2, SSTR3, SSTR4, SSTR5, STAB1, STUB1, STX1A, SYP, SYTL4, TCF19, TCF7L2,
TF, TGFB1, TGM2, THRB, THY1, TLR4, TNFAIP3, TNFRSF6B, TNKS, TP53, TPD52, TRPM2, UCHL1, UCP2, UNC13B, VGF, VTCN1, WFS1, WNT7A, YY1
